Organism: Homo sapiens
Source: DSigDB
Evidence: PubChem bioassay activity

Targets (15):
- GLP1R (glucagon like peptide 1 receptor): Potency 2.8184 uM
- STK33 (serine/threonine kinase 33)
- AR (androgen receptor): Ratio Potency (uM) 1.21628 uM; Potency 5.3538 uM; AR Potency (uM) 10.7485 uM
- NCOA1 (nuclear receptor coactivator 1): IC50 1.153 uM
- HSPB1 (heat shock protein family B (small) member 1): Ratio Potency (uM) 41.5306 uM
- NR5A2 (nuclear receptor subfamily 5 group A member 2)
- MDM2 (MDM2 proto-oncogene)
- NCOA2 (nuclear receptor coactivator 2): IC50 3.986 uM
- MDM4 (MDM4 regulator of p53)
- ESR1 (estrogen receptor 1): Ratio Potency (uM) 3.70142 uM; Potency 8.6106 uM; Ratio Potency (uM) 8.98795 uM; ER Potency (uM) 10.1922 uM
- NCOA3 (nuclear receptor coactivator 3): IC50 0.37472 uM; IC50 2.482 uM; IC50 0.68978 uM
- NR5A1 (nuclear receptor subfamily 5 group A member 1)
- GMNN (geminin DNA replication inhibitor): Potency 2.3109 uM
- TDP1 (tyrosyl-DNA phosphodiesterase 1): Potency 0.1636 uM; Potency 0.4732 uM; Potency 0.5309 uM; Potency 0.1884 uM
- NR3C1 (nuclear receptor subfamily 3 group C member 1): Ratio Potency (uM) 23.3544 uM

Compound: etoposide
